# nerve growth factor production

Organism: Sus scrofa
Source: Gene Ontology annotations
Aspect: biological process
Evidence codes: IEA electronic annotation

The appearance of nerve growth factor (NGF) due to biosynthesis or secretion by cells in a neuron's target field, resulting in an increase in its intracellular or extracellular levels.

Genes annotated directly (2):
- FURIN (furin, paired basic amino acid cleaving enzyme): involved in, IEA
- PCSK6 (proprotein convertase subtilisin/kexin type 6): involved in, IEA

Identifier: GO:0032902
Synonyms: beta-nerve growth factor production; NGF production
Parent terms: is a neurotrophin production
